# kidney

Organism: Homo sapiens
Source: Harmonizome dataset HPA Tissue Gene Expression Profiles
Set type: tissue
Association: gene-tissue associations by differential expression of gene across tissues
Measurement: gene expression by RNA-seq

1: One of a pair of vertebrate organs situated in the body cavity near the spinal column that excrete waste products of metabolism, in humans are bean-shaped organs about 4 1/2 inches (11 1/2 centimeters) long lying behind the peritoneum in a mass of fatty tissue, and consist chiefly of nephrons by which urine is secreted, collected, and discharged into a main cavity whence it is conveyed by the ureter to the bladder. 2: Any of various excretory organs of invertebrate animals. (BRENDA Tissue and Enzyme Source Ontology, BTO_0000671)

High expression (1650):
CLEC18A, CLEC18B, CALB1, CLEC18C, NPHS2, DNAJC16, IER3IP1, NOX4, DOCK8-AS1, AQP2, LYG1, DHRS4L2, TM7SF3, GALNT11, SLC34A1, TMEM52B, KRTAP5-8, UTP4, KIAA1191, CLCN5, NQO2, SLC5A10, SLC22A13, KCNJ1, BKGD,
CLTRN, SLC5A2, RAB11FIP3, GGACT, SLC12A1, SLC12A3, LAMTOR5, MIOX, LSM3, CTXN3, MSH3, CYS1, TRPV5, OTOGL, DDX10, SIM1, SFXN2, SLC6A13, AQP6, DHRS4, RNF152, CUBN, KL, PTH1R, LIN52,
SLC22A2, SLC4A9, L2HGDH, SLC3A2, DUSP15, AGPAT3, SOST, NFS1, FRG2C, SLC47A2, UPP2, CENPS, SLC13A3, CLCNKA, FMO1, TMEM192, BPHL, PARG, CNBD2, CRYBB3, MSRA, ASPA, NAT8, ITM2B, ACSF2,
CNPPD1, SUCLG1, ARHGAP24, SLC23A3, TSPAN33, HIBCH, CRYL1, NIT2, ACY1, PDF, FASTKD3, GALNT14, ADGRF3, GLS, TBC1D13, FAHD1, PVALB, TRPM3, GPS1, ISOC2, SLC16A12, PEPD, BDH2, RNF212B, HECW1,
CRYZ, RAB29, CRYAA, PDZK1, SLCO4C1, SMPD1, AGXT2, MICU2, TRABD2B, ACAD10, SLC17A3, ESRRB, CLCNKB, TMEM72, DHRS4-AS1, LYPLAL1, CALCR, ATP6V0D2, SLC2A9, PTH2R, THEM6, DNAJC19, KCNK13, SLC7A8, PCCA,
GPR137B, CLDN16, SLC16A4, BLOC1S5, FXYD2, WNK1, AKR1A1, PMVK, SUCNR1, ACOT4, SLC3A1, ALDH6A1, AK2, GPX3, SLC30A9, PGPEP1, PAX2, DBT, CFAP68, CYP27B1, CDH16, MRPS6, SLC25A42, DNPH1, MCCC1,
MEIOC, PTER, PARD6B, MAIP1, SLC17A1, WDR18, TRIM6, MFSD12, EMX1, PRODH2, FAM149A, ORC4, GNPDA1, STK32B, AK4, MRPL19, ACMSD, ACSBG2, SDHC, MCAT, AUH, PRKAB1, IDNK, FAM151A, POLD3,
FAM24B, ZNF44, SLC5A12, RMND1, AIFM1, VWA8, AHCY, SUOX, OGDHL, FN3K, SLC34A3, CYFIP2, TCAIM, FBXL9P, TEX264, HDAC6, ENOSF1, CTNS, SLC36A2, PKHD1, TLN2, COA3, RNF5, NPR3, C15orf40,
C10orf62, PODXL, WEE2, GATD3, BICC1, EGF, CLPTM1, ZBTB44, PPP1R21, VMA12, CHUK, GPHRB, TINAG, GPAT3, ATP6V1F, ASB9, LACTB2, PHB1, MOB1B, ARHGEF12, ALDH4A1, RAB3IP, ATP1B1, HSD17B14, TMEM213,
AKR7A2, UXS1, CENPS-CORT, CLDN19, TCF24, SURF2, RTKN, ENPP6, NUDT6, MTFR1, RBP5, PPARA, PLEKHB2, C1orf50, COA5, FGF9, POU3F3, SCLY, SLC14A2, OCIAD2, FBXL5, TBC1D14, TMEM106A, GSTM3, RPL26L1,
NECAB2, PTGER1, SLC26A1, IL17RB, SLC5A3, STAU1, TMED1, P4HA2, APEH, FOXI1, PDZK1IP1, EXOC3L2, CBR4, DHRS12, ANKIB1, FOXI2, COMMD8, FOXC2, ACSM2A, RNLS, DCPH1, TRIM71, AGMAT, MOCS2, TMEM86A,
WNT9B, ABHD10, CDH6, AMFR, SHMT1, BHMT, TCN2, REN, SH3YL1, SLC2A11, MICU1, DENND10, ABCA4, CLDN24, DMGDH, BHMT2, NPHS1, ITGB8, KLHDC7A, HINT2, SLC7A7, RRH, TRPM7, RNF224, SPHK2,
GLYAT, METTL1, RENBP, ACSM2B, ZNF433, DNAJC28, SLC2A4RG, CYB5D2, BICDL1, OPA3, GLDC, FXYD4, AFP, HS6ST1, ZNF697, GGTLC2, FREM2, ZSCAN2, GPHRA, HAO2, OGG1, WDSUB1, RAB11FIP5, SCRN2, PLCXD2,
DUSP23, TMEM132E, BIVM, RAB5C, INSRR, LARS2, LRIT3, CASR, AMACR, FAM20C, C5orf24, CLNK, CCNP, HOGA1, GALK1, DHDH, FMO4, SLC33A2, WNT8B, TRPV4, NELL1, COX20, PALS1, SHISA3, NINL,
ASS1, TYMSOS, DAO, DMRT2, FNIP2, ANK3, KIFC3, GLIS2, PCSK1N, MTMR10, SLC22A14, EXOC3-AS1, CCDC106, SUGCT, GET3, CNDP2, LRPPRC, MCUR1, ENY2, NDUFA2, GLYATL1, DEPDC4, SETD3, HOXD8, ATP6V0A4,
DIP2C, MYO3B, VPS37D, RNF183, TMEM150A, PAQR5, GABARAPL3, CHDH, MEI4, LIPT2, DPYS, TMEM252, VASN, PURA, LRATD2, SNX30, CLYBL, MYO6, KCNJ15, HYKK, GGT1, GALK2, NDUFV1-DT, KCNJ16, ARMH4,
SNX29, SLC27A2, PKP4, SLC22A11, UGT3A1, PCYOX1, TFAP2B, EPB41L4A-AS2, BBOX1, GALM, MIEF1, ACTRT3, ASB13, AIF1L, WDR12, ALPL, RAB1A, PLCL1, SLC35E3, LINC01561, GLIS1, BCR, ACAT1, MIF, CXXC5,
SLC37A4, ZHX3, PRMT6, SLC60A1, IGSF22, DNAJC11, QPRT, LRRC37A3, DDAH1, LGSN, C2orf15, THNSL2, LRP2, KHK, CGNL1, C1D, RANBP3L, DUSP9, ALX1, MMP24, GFM1, ASPDH, CLDN14, KAAG1, HIBADH,
ATP6V1B1, KIF3B, FTCD, LAMP1, SMCO3, PLPPR1, STPG2, SLC6A12, B3GNT4, PROZ, GTPBP10, DEFB1, METTL9, AFMID, ECHDC3, MRO, SSC4D, CCDC198, RBMXL2, FBXO17, RIPPLY1, TSFM, SHOC1, DLGAP2, MPLKIP,
ETNK2, MKKS, ADAMTSL2, HOXB2, STARD8, SNX4, UGT2B7, PTRH1, PBLD, TMBIM6, ATP6V1A, UCK1, PNMA6A, ZNF790, C17orf75, SLC25A44, TMEM37, BCAM, DDC, WDR72, TRUB2, ANAPC13, BBS12, ZYG11A, ECHDC1,
NANP, ACOT13, AKAP3, NRL, TRIM8, EVC, USP50, SLC22A7, TPMT, EHHADH, SDSL, HSFY2, ANK2, PAH, KNG1, LDHB, SLC47A1, SLC25A48, CYP4A11, SHLD2, LIME1, ECHS1, PIPOX, SYCP2, ESM1,
NCOA7, TEX30, PEX2, LMBRD1, GINM1, PMPCB, GRAMD1C, SLC16A9, TBC1D19, PLPBP, GK, UBXN6, TEKTIP1, CYP4A22, PANK1, ACAD11, C5orf47, DPEP1, WDFY3, ARSB, IRX1, MTHFS, PNPLA4, ZNF684, ARSD,
COX11, KIF13B, ZGPAT, KGD4, RALBP1, TACO1, GCDH, SCNN1G, RIDA, NKAIN4, GCSH, SPNS2, MRPL57, SLC22A5, HMGCL, DNAH10OS, GATM, NUDT12, CEMP1, XPNPEP3, ILDR2, ACADM, KCNH6, UFSP1, HACL2,
UPB1, HEXIM2, ENPEP, NIPSNAP1, TMEM116, TAL2, SAT2, SLC4A1, HPD, PNMA6B, GGH, WNK4, COX18, ACOT1, DMAC2L, CRB2, EFHD1, ALDH8A1, XYLB, MFAP3L, ZNF804B, SERPINF2, AVPR2, PLG, APOM,
ANGPTL3, DHTKD1, ACAA1, AFM, CPN2, MYLK4, CYP8B1, HRG, NAPSA, C1QL3, DCXR, GCM1, ADI1, MNS1, AGRN, PROC, SIM2, SERPINC1, XPNPEP2, DLST, GRHPR, SLC30A8, GLTPD2, MRPL32, THEM4,
SLC26A7, KLHL8, GHDC, KRABD2, FGF1, FRMD7, GCGR, GLUD1, ACAA2, GLB1L, CALCA, MMUT, ARHGEF28, HIPK2, TRAPPC6A, ATP6V1B2, TMEM81, FECH, HABP4, ZNF503, TMEM132E-DT, GLUD2, ABHD14A, CYP4V2, RHBG,
CYP17A1, PSPH, ECI2, HCRTR2, ACO1, MIX23, GGT2P, PNPLA1, PMM1, ZNHIT1, C11orf71, ACADSB, CLDN2, FAM27E2, MT1F, C5orf15, SCN2A, TTC38, PLPP4, EBNA1BP2, GAD1, SYNJ2BP, IGF2BP1, COL4A3, FCRLB,
TPCN1, IMPA2, HSD11B2, LIPC, NR1I3, PDP2, FRAS1, ATP6V0C, JHY, TFEC, SLC25A30, NUTM2F, IDH3G, AFTPH, VEPH1, ANKRD33B, ZSWIM7, NXPH2, FBXL4, HAAO, SEPHS2, PNPO, ATXN1L, VAMP7, HNF1A,
TNFRSF11B, HPN, KCNJ10, ACOT7, NAA20, IMPACT, SLC28A1, PTDSS2, SUSD2, PNPLA3, PLEKHA5, ERICH6, IMP3, SNX15, THSD7A, SULT1C2, MRPS26, CISH, POU3F4, TSPAN12, TOMM20L, PKLR, HAGH, TRIP4, PRDX3,
C18orf32, PAX8, PNKD, VCF2, PFKL, LMX1B, GHITM, ZNF837, KLHDC10, FARP1, PACC1, CMBL, ZMYND12, EPCIP, CHCHD5, ATXN7L1, ALDH7A1, DTWD2, C10orf55, FUZ, AGXT, SFXN1, KMO, ATP6V0B, LRPAP1,
ETFBKMT, GNPTG, ARL16, TM2D2, ENAM, ARSF, FGB, C16orf95, SLC6A19, AP1G1, EIF4EBP2, FOXD4, ARL2, DAB2, COMMD9, COG8, CCN6, CNNM2, CDKL1, NUDT16L1, SPAG5, PSMD9, UGT1A8, CLN5, G6PC1,
ACOT12, GDF7, RMDN1, ASCL4, NRIP2, LRRC43, PIN4, COL4A4, PALM3, TMEM177, RSPH14, TMEM178A, TMEM126B, IVNS1ABP, ACTR3C, NHS, MORN2, CDC20B, LUC7L2, MME, RTCA, SEPHS1, BOLA1, PPCS, GLRX,
CFI, C8orf82, SNX27, SMIM24, TBC1D16, RAB21, TRAPPC4, DMXL1, SPP1, TCTA, C9orf78, TMEM61, SLC25A13, DIO1, SGPP1, LRRN4, QDPR, PMS2, FAM149B1, GPC5, SPSB2, PTGER3, COMMD4, PCDHB1, CTCFL,
THAP4, ERVMER34-1, GLOD4, PAQR7, NPL, CCDC51, MTNR1A, ACSM5, ELFN1, ACVR1B, D2HGDH, ARMC7, RCC1L, ZNRF3, ZMPSTE24, MRPS12, BCL2L1, OARD1, NARS1, PCK1, TMEM129, SLC22A1, MRPL43, RBBP9, ANXA7,
TMEM139, ACY3, CDK5, FAM131C, CHCHD4, TOMM5, OXER1, SUMF1, NUPR2, SLC25A39, ATP1A1, SENP8, SH3GL2, IQUB, SIRT4, CDIP1, COX15, DNAAF11, SMIM2, ARNT2, XIAP, ACP1, GALNT9, MPC1, NTN4,
HOXC10, SMTNL2, ABAT, NPAP1, STPG3, PEX11G, GPR155, IQSEC2, ALDOB, TTC36, SLC26A4, FLRT3, ZNRF2, MSRB1, RTTN, HOXB8, KIAA1549, BCL2L13, GCHFR, SLC5A8, NHLRC4, DNAAF19, PECR, LPA, C11orf52,
ERMP1, GRB14, DECR2, NUDT14, CAPN3, FOXC1, DARS2, CA12, CEP104, MELTF, TMEM256, CPO, PLSCR2, C10orf67, TMED5, MIGA1, HSPA4L, CDKL2, SPATA17, NLRP14, APCDD1L, LGR4, GADD45A, GATC, UBXN2B,
MTHFD1, CHST13, NSMF, CIAO1, TOLLIP, GDF3, AP1AR, COX14, FNBP1L, SLC16A13, MIR1915HG, STRADB, AJAP1, MT1H, DDTL, DNAJC30, ATP6V1H, MDP1, CABP1, FAM27C, CSPP1, EEF1E1, ZBED11, PSAT1, MOCS1,
C7orf25, NAGLU, IPO8, FAM27B, SLC35B4, RIPOR3, FBXO22, PTPRO, C12orf60, CGRRF1, IBA57, RALYL, CYB5A, PALM, SLC7A9, NIT1, TACR3, RPEL1, NDUFB6, COQ5, ST13, RTP3, ABHD14B, PRDM4, SUMO1,
MRPL28, APOH, AQP1, OXGR1, NDUFAF1, PDXK, AMN, DYNLRB2, KIF12, GABARAPL1, EXOSC4, LRRC19, C9, SESN2, SLC9A3, CTSH, GSS, KIF9, MTRR, STXBP3, LTAP1, CC2D2A, SLC23A1, PPA2, GSTA2,
IFT88, SLC9A4, KLKB1, GPANK1, PLA2R1, NARS2, EPHX2, KLHDC2, GYPA, CISD2, NAXE, SPATA24, GAL3ST1, FZD4, CRIPTO, SMS, PCGF2, MRPL34, HSD11B1L, ZNF69, TMEM169, TBCA, DYNLL2, UBALD1, SARDH,
CRHBP, OLIG1, SMIM18, ZNF717, TFB2M, C4B, MAL, PGA3, HAVCR1, CCDC160, GGTLC1, FANCC, VAV3, MED11, PDK2, AMDHD1, CA8, ACOX2, MFF, ZNF99, MRPL2, MAPT, ERICH4, OSBP, ATP6AP2,
NTNG1, ATP6V1C1, PRKAA2, IGFBP7, TRIM50, PLEKHA8, ZNF688, GLIPR1L1, PSPN, ACOT2, MRPL44, RAB40B, PSMA2, PIGQ, HDIP1, ELF5, DGCR6L, SORCS1, COX6A1, ARG2, GMNC, ALLC, SPRYD4, NUDT13, RNF181,
TRAM1L1, APOO, MACROD1, SELENOO, IGF2BP2-AS1, FBXL18, MRPS2, PLEKHG3, RITA1, ZFAT, GMPR2, FCAMR, MRPS35, GCNT2P1, HSPD1, C4A, UHMK1, RNF135, PCBD1, FOLR3, SERPINI1, CNP, ESRRG, OMA1, ANKS3,
CFAP298, PCSK4, GABRA2, ZDHHC2, TGOLN2, LIX1, MAPDA, DYNC2I2, ANKS6, FAM171A1, INVS, GPN3, ALB, UMOD, PDPR, CYP3A7, ST20-AS1, SEC14L6, GRPEL1, ISCA2, PRLR, COA4, LARP4, TFCP2L1, SPTBN2,
SHPK, C16orf86, EHD3, TMEM101, LYRM1, STXBP4, TATDN3, TRIM10, GPHN, DNLZ, MYOM3, HOXB3, SLC25A33, FBXO15, FZD8, PDE1A, HSPE1, PARS2, DDO, BEND7, ITPR2, DPCD, UGT3A2, FAM50B, CADM4,
PHYH, COBLL1, RPS19BP1, SPNS3, HOXD10, NEU1, DCAF12L1, SLC4A11, EPB41L5, RBKS, SCIN, ACSM3, ECI1, CA10, PGA4, KCNK5, GNB5, SMIM1, ZNF618, PEX3, OCEL1, POU1F1, ALDH1L1, FIZ1, HOXB1,
NDUFC1, RBBP5, GATB, LINC01554, QRFPR, FGF5, MLNR, FAM227B, MRPL33, KATNAL2, DDT, SLC25A16, ASPNAT, RHCG, FRK, HEXIM1, GBP7, MCCC2, DCDC2, TPRG1L, GRM1, SLC25A11, SLC25A47, HS6ST2, SLC13A1,
KIAA1958, ZNF396, PCK2, LRRIQ3, PCCB, THNSL1, RNF14, ASAP2, HSD17B8, ATOX1, WDR91, PXMP2, UGT2B10, SLC30A2, DDN, UTP14C, HIRA, FAM184B, ZFYVE1, PEX5, HRNR, SLC43A2, URB1-DT, POLRMT, HYAL1,
ZSCAN21, MRS2, NDUFV1, NUDT9, IER5L, RGN, GNS, HMX2, ELP4, ZNF467, PARD6A, RRM2B, PXDNL, RCHY1, LRRC58, PLEKHD1, MGAM, GAS2, HOXB6, TMBIM4, SLC39A5, DIABLO, COL19A1, RBP4, CCDC150,
SSTR5, ANKRD34B, MORN4, FUOM, PDE10A, BCKDHA, PLA2G15, PLEKHA3, EMC2, MRPS24, LDHD, PTPMT1, FBXO3, NDUFA13, L1CAM, SLC39A9, PDHB, HOXD9, RDH10, FAAP20, ST20, FAH, EEFSEC, PIP4K2C, ATP12A,
CTSV, XPR1, ZNG1B, CLDN8, KLRG2, PCYT2, USP2, OGDH, COXFA4, LYSET, ADGRF1, NXNL2, CHLSN, LIAT1, CACNA1E, SLC13A2, FBXO21, ATP4B, VWA5B1, SLC5A11, SCO1, TOMM70, CPPED1, ISCU, PTPRD,
CAT, SLC39A4, PPARGC1A, LONP1, CLDN10, ERLIN2, MPV17L, BRPF3, CHMP5, COX6A1P2, ANKRD2, CCDC30, IRF2BPL, EMC10, SNX5, SPEF1, FMC1, CATIP, ATP6V1E1, TIMMDC1, ATP6V1D, MTURN, DMRTA1, SVIP, DRICH1,
GEMIN6, RNF121, MRPL50, RDH12, PEBP1, RDH11, PM20D1, PACSIN2, PGA5, WWC2, SNX14, MTRNR2L12, MALSU1, HOXC4, AURKAIP1, VCX3B, RPP14, HSD3B7, GIPC2, SIGIRR, HADH, OTUD1, AK9, TMEM143, SPX,
CCDC28A, CDC26, CADPS2, NTPCR, SOD1, RGL3, FOLR1, RPA3, GOSR2, ACAD8, HOXD3, THTPA, NDUFB1, RPS6KA6, F11, MICOS13, CTSA, CYP4F2, WWC1, MVK, GAREM1, FBP1, KLHL3, TSPYL1, MAP3K15,
TRPM1, RIPOR1, NPY1R, SKIDA1, SLC25A51, CELSR1, ST3GAL1, BORCS8-MEF2B, BPI, ISCA1, STAC2, PFDN6, SFXN5, DNAJB12, MRPL4, MRPL13, SVOPL, A4GALT, FAM167B, SEMA3G, SEPSECS, FOXD1, KLHL32, PIK3CB, MPC2,
ATP5F1A, IFT70A, NTRK1, TPGS1, ADRA2C, AASDHPPT, SGK2, POLR2K, FAM27E3, GPAA1, CRIM1, HSPA9, MTRNR2L9, ABCC6, SETD9, CMC2, RHBDL1, MRPS17, ANKRD7, NDUFA5, ADGRF5, BAG1, ZNF844, PCARE, FDX1,
DSCAML1, COX7A2L, ENPP7, SLC1A1, TMEM232, DZIP1, ALDH2, CCDC73, THPO, NDUFA3, MRPS18C, ZDHHC6, HGD, IGIP, ATOH7, IQCH, OSBPL9, NAPEPLD, TREH, AOC1, SYT6, INS, GDF9, SERPINA6, CIBAR1,
MRPL45, PALS2, CNTNAP3B, NDUFA6, SGK3, LCA5L, MTCH2, POLDIP2, TBC1D1, FTSJ3, CCDC148, DEMA1, CPNE6, MAGT1, SNRPD3, MAP7, GPRC5C, XPA, ZNF33B, IL13RA2, CIT, MCRIP2, ASRGL1, PHYHD1, C12orf75,
MRPL58, SNRPG, BLTP2, FDX2, MYO9A, IGSF11, HMGN3, CHL1, TMEM38B, KCNJ9, ATP6V0E2, ARHGAP35, STON2, DDX25, ADM2, ETFB, IPO13, TMEM176A, BCL2L10, TIGD4, MAP3K21, COA7, MAEL, PPP2R3A, CHRNA4,
COL18A1, APOE, DNAJB11, EMX2, SPR, MRPS30, ACE2, ZFHX2, ANKRD46, SLC24A5, CYP2B6, KCNE2, ICMT, EVA1A, HOXA9, ZNF878, LEPROT, AGRP, GIGYF2, PC, DFFA, STRA6, SCOC, PAPPA2, CISD1,
CDADC1, HDHD2, ARL6, COX7B, SEC62, ZNHIT2, SAP18, NAGS, PNP, DHX29, NFKBIB, SPCS1, IFT22, NAP1L6P, CYB5D1, ALKBH4, FBXO36, RNF185, SOX6, ASL, PIH1D2, C19orf25, UNC5CL, CRYM, C1orf74,
PSMC5, ZNF428, TNNI3K, FAABTP, ROMO1, SMIM19, STX7, CFAP95, OBSCN-AS1, BCL7C, OXSM, GPD1, NDUFB3, AOX1, CTAGE1, HOXB7, TRIP6, PRKN, TDRD1, BCKDHB, SACM1L, CYP4F3, ADH6, TRMT1L, HOXB9,
FLRT1, C1QL4, ZNF625-ZNF20, KCNJ3, ZNF497, BCCIP, SUCLA2, CAPZA2, RRAS2, SLC4A4, FHIT, HSPBP1, SDC4, KRTAP5-7, OSBPL8, HOXD4, SUCLG2, DRC10, PPP1R1A, APOOL, HSPA2, PLEKHA7, GTPBP6, ZNF747, INSR,
CLIC4, RNF170, SHBG, ENO1, PLAU, DLD, GGTLC3, KCNE1, RAB13, ACP3, S100A5, MEIOB, PTAR1, SLC24A1, PSKH1, NME5, CTH, PLA2G12B, KANSL1L, TMT1A, ERVV-1, AADACL4, TMEM176B, SAMD15, ENDOG,
MATCAP2, ABCC4, AGBL4, ADH5, HOXA7, ERBB4, GPC3, SLC17A5, RHOBTB1, PREPL, SMIM30, HSPA12A, ALAD, MUC20, PTPN3, SSTR2, PAFAH2, TMEM205, LZTS3, BBOF1, NUP210L, L3MBTL4, TUSC1, AMDHD2, AGBL5

Low expression (285):
TREML1, ADD2, HS3ST2, CIROZ, OTOF, HK2, SLC1A4, STAB2, CNR1, XRCC3, CATSPER2, TNFAIP6, PRG2, CDRT4, CD99, LTB4R2, STAR, MARCO, GNL3, CDH23, SLC27A6, GAS7, SERPINB2, CSF3, DPEP3,
NFATC2, CCN5, ACKR1, HTR7, E2F1, MAGEB17, CIZ1, EEF2K, PPRC1, GFI1B, DUSP10, CBFA2T3, NFE2, TRPV3, PAQR4, FBXW7, WNT10B, CNOT9, UNC13D, CNKSR2, ADA, RASGRP4, DGKD, SERPINF1, MUSK,
PLA2G5, SCARA5, ATAD2, RPL30, POLR1E, FOXN3, DSC3, EBLN2, ADAM19, ALDH1L2, RETN, TAC3, ATOSA, DCLK3, CD84, SV2C, MTHFD2, RPS15A, SCARB1, YARS1, POLR2J2, CYRIA, MYC, MMP25, IL20RB,
RCVRN, FANCE, RPA4, LSP1, TTC39C, ELMO1, KRT1, TRPV2, HECA, SLFN14, NPIPA7, ATF4, RNF125, ITPRIPL1, PLB1, RALGDS, TGM3, LHFPL2, RSPO2, RNF217, CCDC163, CELF2, RXRG, IGSF10, SESN1,
STARD5, NPIPA5, QTGAL, ZDHHC18, CTSG, GOLGA7B, XYLT1, NIPAL4, PLCXD1, SPHK1, PLA2G7, CSNK1E, DLX4, TEKT5, PABPC4, BARD1, ADRB2, SAMHD1, GALNT1, RPS2, NANOS3, KIF19, RNPS1, MLXIP, RPL10,
CCND2, SRRM2, STPG4, HK3, B3GAT2, ADAM15, DSG3, TMIGD2, INTS8, CENPI, DCST2, ADAM33, RPS11, CAMK1D, YY1AP1, STIM1, KIFC1, P2RX5, KCNK9, SEC24D, ZNF850, DDIAS, TMEM132B, SYVN1, KCNH8,
CLEC4G, S100B, ZGRF1, KCNQ5, PPEF1, SACS, C6orf141, STXBP5, GPR75, HTR3A, BRME1, TNFRSF13C, NPIPA3, CTRL, HJURP, IGLON5, CCDC62, CCSAP, TP73, CDCA7L, NPIPA2, SRM, BCL11A, NINJ2, NRDC,
SRRM1, TSPAN13, TAFA3, BRD9, EVL, SAP30BP, PRRT4, CCDC136, MKNK1, ANKDD1A, RNASET2, PENK, PBX3, GDPD5, AGO4, C1orf21, DGKA, DDX11, MMP16, TOGARAM2, LRRK1, LRIG1, TPO, UBA52, FAM180B,
PIK3R5, MPO, EFCAB8, RASSF5, KCNIP2, VWF, RASSF3, NPIPB3, KLC1, NARF, RAB30, RAB44, GFOD1, FRMPD3, DIAPH2, AGAP2, TRPC4AP, MEOX1, XAF1, GNRH1, FBXO41, CADM3, HP, SLC43A3, PRDM15,
C17orf67, CDCA7, ZNF273, PIK3R6, SMPD3, OR2W3, RAPGEFL1, PDLIM3, MMRN1, CCIN, TTLL4, SLC9B2, CD80, AVEN, CENPT, ALK, SPC24, NOPCHAP1, PODN, PLP2, TMEM45A, AREG, AGAP6, CACNA1I, NME8,
ITGAX, KCNT1, ATG12, GLIPR2, OTOA, PKMYT1, CLASRP, FGD2, PGLYRP1, CDKN2B, BTK, TAGAP, IGDCC4, TXLNB, SCN5A, PTCH2, ASMT, HASPIN, CADM2, MARS1, METTL22, BMX, TRARG1, KXD1, LGALS9,
C9orf72, CUL1, VIT, PRR33, CEBPB, RIN1, PDE6A, MYADM, COL5A3, NIBAN1
